Hylobates muelleri: curated Gene Ontology annotations
Source: UniProt-GOA
Evidence codes: ISS sequence or structural similarity

mitochondrial inner membrane (cellular component, GO:0005743)
- MT-CYB (Cytochrome b): located in, ISS

plasma membrane (cellular component, GO:0005886)
- MC1R (Melanocyte-stimulating hormone receptor): located in, ISS
